# retinal artery occlusion

Organism: Danio rerio
Source: Alliance of Genome Resources disease annotations
Evidence codes: IEA electronic annotation

Sudden ISCHEMIA in the RETINA due to blocked blood flow through the CENTRAL RETINAL ARTERY or its branches leading to sudden complete or partial loss of vision, respectively, in the eye.

Associated genes (3):
- f5 (coagulation factor V): implicated via orthology, IEA based on F5 (Hsa)
- il10 (interleukin 10): implicated via orthology, IEA based on IL10 (Hsa)
- il6 (interleukin 6 (interferon, beta 2)): implicated via orthology, IEA based on IL6 (Hsa)

Identifier: DOID:8483
Synonyms: Retinal Artery Occlusions
Parent terms: is a retinal vascular occlusion; is a Arterial Occlusive Diseases
